microglial cell migration (GO:1904124)
Mus musculus, miEAA, GO Annotations indirect mature

microRNAs (3):
mmu-miR-155-5p, mmu-miR-223-3p, mmu-miR-5101
